Gene set: Phosphoglycerate kinase deficiency
Species: Homo sapiens
Database: Enrichr library Rare Diseases AutoRIF Gene Lists
Set type: genes associated with a disease
Resource: https://amp.pharm.mssm.edu/geneshot/

Genes (17):
- HIF1A (hypoxia inducible factor 1 subunit alpha)
- PRKN (parkin RBR E3 ubiquitin protein ligase)
- GBA1 (glucosylceramidase beta 1)
- RP9 (RP9 pre-mRNA splicing factor)
- DSP (desmoplakin)
- HK2 (hexokinase 2)
- PGK1 (phosphoglycerate kinase 1)
- LDHA (lactate dehydrogenase A)
- PGK2 (phosphoglycerate kinase 2)
- KDM3A (lysine demethylase 3A)
- UBC (ubiquitin C)
- IMPDH1 (inosine monophosphate dehydrogenase 1)
- LRRK2 (leucine rich repeat kinase 2)
- EPM2A (EPM2A glucan phosphatase, laforin)
- GPI (glucose-6-phosphate isomerase)
- G6PD (glucose-6-phosphate dehydrogenase)
- SNCA (synuclein alpha)
